mitochondrial complex IV deficiency nuclear type 9
Caenorhabditis elegans, Alliance of Genome Resources disease annotations

A COX deficiency, infantile mitochondrial myopathy that has material basis in homozygous mutation in the COA5 gene on chromosome 2q11.

Identifier: DOID:0080359
Synonyms: CEMCOX3; fatal infantile cardioencephalomyopathy due to cytochrome c oxidase (COX) deficiency-3; fatal infantile cardioencephalomyopathy due to cytochrome c oxidase deficiency 3; MC4DN9
Parent terms: is a COX deficiency, infantile mitochondrial myopathy; is a autosomal recessive disease
Evidence codes: IEA electronic annotation

Associated genes (1):
- coa-5 (Cytochrome c oxidase assembly factor 5): implicated via orthology, IEA based on COA5 (Hsa)
